Organism: Homo sapiens
Source: DisGeNET, all sources
Class: Finding

Score 0.3 or more (1):
- DLG4 (discs large MAGUK scaffold protein 4)

Score 0.1 to 0.3 (29):
AKT1, ATP6V1A, ATP6V1E1, CBS, COL2A1, DDC, FBN1, FBN2, FGF14, HPGD, LETM1, SMAD3, PLOD1, PTEN, RET, SKI, SMS, TGFBR1, NSD2, NELFA, MED12, ZDHHC9, FKBP14, FIGNL1, NSD1,
UPF3B, DYNC2H1, ASXL3, ZNF469

Disease: Disproportionate tall stature
UMLS: C1836996
